deUFMylase activity (GO:0071567)
Homo sapiens, miEAA, GO Annotations indirect mature

microRNAs (4):
hsa-miR-1287-5p, hsa-miR-16-5p, hsa-miR-26b-5p, hsa-miR-92a-3p
